tRNA-specific adenosine-34 deaminase complex
Rattus norvegicus, Gene Ontology annotations

A protein complex that possesses tRNA-specific adenosine-34 deaminase activity. In eukaryotes the complex is a heterodimer; the subunits are known as Tad2p and Tad3p in yeasts and Adat2 and Adat3 in human.

Identifier: GO:0052718
Synonyms: tRNA-A34 deaminase complex
Parent terms: is a intracellular protein-containing complex; is a catalytic complex
Aspect: cellular component
Evidence codes: ISS sequence or structural similarity

Genes annotated directly (1):
- Adat3 (adenosine deaminase, tRNA-specific 3): part of, ISS
